Organism: Drosophila melanogaster
Source: Gene Ontology annotations
Aspect: biological process
Evidence codes: IDA direct assay; IEA electronic annotation; IMP mutant phenotype; TAS traceable author statement

Genes annotated directly (2):
- CG15739 (uncharacterized protein): involved in, TAS PMID:19168029
- jhamt: involved in, IDA PMID:14530389; IMP PMID:19465595; IMP PMID:25774983; IEA

GO term: juvenile hormone biosynthetic process
The chemical reactions and pathways resulting in the formation of juvenile hormones, the three sesquiterpenoid derivatives that function to maintain the larval state of insects at molting and that may be required for other processes, e.g. oogenesis.
Identifier: GO:0006718
Synonyms: juvenile hormone anabolism; juvenile hormone biosynthesis; juvenile hormone formation; juvenile hormone synthesis
Parent terms: is a juvenile hormone metabolic process; is a sesquiterpenoid biosynthetic process; is a hormone biosynthetic process
